Organism: Homo sapiens
Source: Enrichr library Jensen DISEASES
Set type: genes associated with a disease
Resource: http://diseases.jensenlab.org/

Genes (11):
- CLIP2 (CAP-Gly domain containing linker protein 2)
- CCR6 (C-C motif chemokine receptor 6)
- GUCY1B1 (guanylate cyclase 1 soluble subunit beta 1)
- CDC42 (cell division cycle 42)
- PSMA6 (proteasome 20S subunit alpha 6)
- GUCY1A2 (guanylate cyclase 1 soluble subunit alpha 2)
- LSR (lipolysis stimulated lipoprotein receptor)
- RHOA (ras homolog family member A)
- CLASP2 (cytoplasmic linker associated protein 2)
- TOX (thymocyte selection associated high mobility group box)
- WDTC1 (WD and tetratricopeptide repeats 1)

Set: Clostridium difficile colitis
